Disease: combined oxidative phosphorylation deficiency 47
Species: Rattus norvegicus
Database: Alliance of Genome Resources disease annotations
Description: A combined oxidative phosphorylation deficiency that has material basis in homozygous or compound heterozygous mutation in the MRPS28 gene on chromosome 8q21.13.
Identifier: DOID:0112114
Synonyms: COXPD47
Parent terms: is a autosomal recessive disease; is a combined oxidative phosphorylation deficiency
Evidence codes: IEA electronic annotation

Associated genes (1):
- Mrps28 (mitochondrial ribosomal protein S28): implicated via orthology, IEA based on MRPS28 (Hsa)
